Organism: Xenopus tropicalis
Source: Alliance of Genome Resources disease annotations
Evidence codes: IEA electronic annotation

Associated genes (10):
- adar (adenosine deaminase, RNA-specific): implicated via orthology, IEA based on ADAR (Hsa), Adar (Mmu)
- ifih1 (interferon induced, with helicase C domain 1): implicated via orthology, IEA based on IFIH1 (Hsa)
- LOC101730829 (deoxynucleoside triphosphate triphosphohydrolase SAMHD1-like): implicated via orthology, IEA based on SAMHD1 (Hsa)
- LOC116407927 (deoxynucleoside triphosphate triphosphohydrolase SAMHD1-like): implicated via orthology, IEA based on SAMHD1 (Hsa)
- lsm11 (LSM11, U7 small nuclear RNA associated): implicated via orthology, IEA based on LSM11 (Hsa)
- rnaseh2a (ribonuclease H2 subunit A): implicated via orthology, IEA based on RNASEH2A (Hsa), RNH201 (Sce)
- rnaseh2b (ribonuclease H2 subunit B): implicated via orthology, IEA based on RNASEH2B (Hsa)
- rnaseh2c (ribonuclease H2 subunit C): implicated via orthology, IEA based on RNASEH2C (Hsa)
- samhd1 (SAM domain and HD domain 1): implicated via orthology, IEA based on SAMHD1 (Hsa), samhd1a (Dre)
- trex2 (three prime repair exonuclease 2): implicated via orthology, IEA based on TREX1 (Hsa); IEA based on Trex1 (Mmu)

Disease: Aicardi-Goutieres syndrome
A syndrome that is a genetically heterogeneous encephalopathy characterized in its most severe form by cerebral atrophy, leukodystrophy, intracranial calcifications, chronic cerebrospinal fluid lymphocytosis, increased CSF alpha-interferon, and negative serologic investigations for common prenatal infections.
Identifier: DOID:0050629
Synonyms: AGS; Cree encephalitis; encephalopathy with basal ganglia calcification; familial infantile encephalopathy with intracranial calcification and chronic cerebrospinal fluid lymphocytosis; pseudotoxoplasmosis syndrome
Parent terms: is a autosomal genetic disease; is a basal ganglia calcification; is a syndrome; is a autoimmune disease of the nervous system; is a Nervous System Malformations
